MEIS3 (Meis homeobox 3)
Homo sapiens, ChEA3 tissue library, circulatory

Content: genes co-expressed with the factor in samples of this tissue

Co-expressed genes (300):
MXRA8, LGALS3BP, VASN, COL6A2, GGT7, LARP6, LOXL1, COL1A2, CREB3L1, ADAMTS2, PDLIM2, B3GNT9, CHPF, MACROH2A2, SH2D4A, IGFBP6, COL1A1, COPZ2, THY1, COL6A1, ORMDL3, ITM2C, TPBG, B4GALT4, ARHGEF40,
CLEC11A, CERCAM, TEAD3, MSC, OSMR, ACOX2, UST, ARNT2, EPS8L2, ECM1, BRSK1, NGF, TM6SF2, RECK, HDDC2, TMEM198, NXPH4, TSKS, AKT2, DIPK1A, TTC7A, MRAS, GLI2, MEIS3P1, SMIM10L2B,
PCOLCE, MXRA7, LOXL3, EMILIN1, ITGBL1, PCDHGC3, AC007389.1, CCDC89, FKBP10, ARHGEF25, ALDH1L2, PHGDH, PKDCC, MID1IP1, MRC2, CACNG7, C11orf24, ZNF239, GPC1, THBS2, GPR176, ALDH3B1, SLC1A5, TUSC3, SLC6A9,
ASS1, KCTD11, CCDC8, SYDE1, STBD1, IRS1, EFEMP2, ASB1, ADGRB2, SMARCD3, GFPT2, MAP1A, MFGE8, ASNS, VDR, COL16A1, CARS1, LURAP1L, HEPH, GYS1, C1QTNF1, ANKRD13A, PIK3R2, CLMP, COL6A3,
CYTH3, NFASC, MDGA1, ELOVL3, ADAMTSL5, PMM1, SEZ6L2, EGFR, PRR16, KDELR3, FKBP9, PGM1, FBN1, PRKD1, PIANP, PARP3, TBL2, ATP6V1B1, COPS7A, RNF112, BAG2, SLC2A10, HLCS, FBLN2, STC2,
MAP6, SEMA3C, CA12, RNH1, TAGLN, ZHX3, RCN3, ADM2, INHA, LMO7, RP11-301M17.1, DOK1, FNDC10, C3orf18, C22orf46P, RARG, ICAM5, SYNC, ADH5, SNX24, MRGPRF, HSPB6, CBR1, FZD7, ASPHD1,
SCARF2, SSC5D, TGFBI, TPM2, FZD2, DLG5, CCDC80, GMPPA, SV2A, JDP2, CMKLR2, ADAMTS12, ALDOC, LOX, VSIR, NFIX, DENND2B, CCDC136, FOXD1, HEG1, ISLR, SNAI2, COL3A1, PCDHGA12, HFE,
LRP1, NDFIP2, RAP2CP1, SELENOM, PDXK, GARS1, TSHZ3, NTNG2, LMO4, SLC13A3, HCG4, VAX2, SPRED2, GSDME, KIRREL1, PTGIS, GRAMD2B, MBOAT2, FAM20C, DOK5, ZKSCAN7, PID1, RP11-29H23.5, GIP, SNX33,
ZNF444P1, PAMR1, PRCD, ADCY7, FAM168A, ARHGAP1, PLXNA1, RTL9, AC234582.1, TADA3, DACT1, PPDPF, FGF2, IFNWP19, PPIEL, RNLS, RAB7B, SMIM3, CRABP2, KRABD1, SLC16A2, CNTNAP1, CYGB, KCNIP3, PCK2,
TBX15, DEPTOR, EXT1, SOWAHC, STAMBP, LPAR1, SERPINE2, PCDHGB5, PKD2, HSPA12A, CH17-472G23.1, STRADB, SIPA1L1, RAB3IL1, PRRX1, MFAP5, P4HA2, SLC25A43, EPDR1, CHAC1, CPS1, OLFML3, PSAT1, NAALADL1, CD200,
DEPDC7, GREM1, WIPI1, IER5L, ANXA8L1, SERPINH1, CD248, MAGEF1, DERL1, MAGEE1, RAD23B, GLIS3, P4HA1, DYNLL2, ACO1, HAPLN4, CARS2, HHIPL1, SGPP1, BACE1, FGF11, TBC1D20, MTHFD2, SLC39A6, TTPAL,
GATA4, ATXN10, PLXNB2, IGSF8, AC098614.2, VKORC1, URI1, LOXL4, SH3BP1, GATA6, CEBPB, EPHB3, CTIF, C1orf198, MYL9, TPST1, DLG3, MYO1B, SGCE, ENO2, SLIT3, DBH, PITX3, VTI1B, CDH2
